Kinase: GRK6 (G protein-coupled receptor kinase 6)
Organism: Homo sapiens
Source: KEA3, HIPPIE library
Content: binding partners from HIPPIE

Interacting proteins (44):
ADRB2, ADRB3, BDKRB2, CCDC8, CCR1, CCR4, CCR7, CCR8, CD83, CHRM3, CX3CR1, CXCR6, DDB1, EDNRA, EDNRB, ENDOG, F2R, FBXO7, FSHR, GIT1, GOPC, GPR183, GRK5, GRK6, HSP90AA1,
HSP90AB1, ITGA5, KCNIP3, MLF1, MMS19, MRAP2, NHERF1, NOLC1, NR4A1, PRSS23, RCVRN, RHO, SHMT2, SNCA, SNCB, SNCG, SPMIP4, TBXA2R, TNFRSF1A
